Organism: Homo sapiens
Source: ChEA3 tissue library, other lower GI
Content: genes co-expressed with the factor in samples of this tissue

Co-expressed genes (300):
RP11-307A17.2, SCRG1, USP8, GVQW1, EFCAB5, MPV17L, KIAA2012, ZNF383, ZNF26, RNASE10, RP5-1198O20.5, ZNF546, MTO1, CASP14, MYLK3, MEMO1, GPR155, HELB, LIN28A, ZNF283, RP11-111M22.2, HYKK, MCF2L2, YIPF4, AP006285.1,
AP006285.2, USP49, WHAMM, FAM227A, CYB5R5, ODCP, KIN, AP003068.18, ZNF382, RP11-386I23.1, P2RX7, GUSBP3, IRGQ, SLC35E3, POLN, RNPC3, HNRNPA1P54, BNIPL, ZKSCAN3, KLC3, AC008132.13, PCNX2, SLC4A8, FBXL20, ZFP42,
AICDA, GPR141, CACNG8, ZNF268, SCAND2P, VASH2, GTF2IP7, ANKRD36, AK9, CICP27, OLA1P2, PGBD4, CYP1A2, CSTL1, RAD51D, CTB-159G17.3, ZNF431, RSPH3, RP11-849H4.2, KLRD1, TRIML2, ZNF302, DRAXIN, C5AR2, ZNF567,
RP11-10O17.1, ALG11, ZNF8, SNX29P2, LILRA2, MTRFR, POU5F2, ZNF891, ZNF419, KIR3DX1, CCDC125, CCNB3P1, CCDC122, E2F3P2, ZNF791, SPMIP5, ZNF557, ZNF814, CRPPA, ZNF674, LCLAT1, SEC22A, RP1-34L19.1, ZNF234, RBFOX3,
RP4-701O16.5, CCDC90B, ENAM, AAK1, ZBTB25, ST18, PRDM9, NOS2P3, AL365202.1, GIGYF2, MAP3K7CL, CD200, ZNF471, PIGL, NEUROD2, HSPA4L, ANKRD36C, RBM28, RP11-567M21.3, ST8SIA1, LMNTD1, BDP1, WDR12, ANKRD36B, GFOD2,
ZNF675, RP11-616K22.1, CHST12, ACTR3C, ZNF430, PCDHA4, WDR76, CLIP1, SSTR2, LHFPL4, LINC02210, ANKRD30BP2, BOD1L1, SPATA31C1, TSEN2, FRRS1L, ATP6V0D2, ATAD3C, ASB11, RP4-569D19.5, RP11-358L22.2, GS1-124K5.2, OPA3, CTC-454I21.3, RTBDN,
TOGARAM2, RPSAP51, LRCH3, INTU, ANKRD12, ESYT3, UNC13C, TRAPPC2, GDPGP1, HMGB3P9, B3GALNT2, SERPINA10, SPATA6L, ZNF200, PRRC2C, SGTB, BAZ2B, AP3B2, ZNF544, GP6, SLFN12L, TUBD1, C4BPB, ABCB5, ZIM3,
AFG2A, HOGA1, CCDC38, CHD6, CCL5, HRK, F2RL3, RP11-51L5.2, PANO1, ZNF611, ASTN2, HRH4, EXOSC6, ZNF765, MUC21, XPNPEP3, PFKFB1, C1orf167, C17orf75, EXPH5, KCNB1, AC068044.1, RPS6KA6, CYP3A43, RP11-345J4.5,
RBM20, RNF113B, SRGAP3, RP11-832N8.1, CCDC30, DOCK8-AS1, ZNF844, ZBTB8A, GMEB1, ZSCAN5A, XRCC2, ZNF620, TNFRSF9, RPL39P5, ANKRD20A8P, SENP5, HCAR1, FGF22, RPS6KA5, HTR3B, ZNF101, ZNF555, SLC35F4, PDCD6IPP2, AHI1,
OLAH, CA5B, TMEM266, AKAP9, AP5S1, ZNF774, FAM228B, HSP90AB4P, PRXL2C, GJD4, EYS, CXorf38, ERC2, RP11-1223D19.1, ZNF605, VSIG1, RPH3A, EDRF1, DPPA4, RGSL1, RPL19P21, MRPS17P1, UBE2Q2P1, ZBTB8B, ZNF121,
SLC9A7, POLR1G, DNAAF1, ARB2A, PTCHD1, ELF5, ATXN2, GPS2P1, RP11-124L9.2, AC074367.1, CD28, LYPD5, KCNC4, LRRTM2, CACNA1A, ANKRD20A1, CRLF2, KRT8P15, SFXN2, ACOXL, LARP1B, AC025335.1, SVOP, ATXN3, CCDC142,
ZNF506, NANOG, OPHN1, ZNF610, MCPH1, RP5-859M6.1, RSKR, METTL21A, CSPG4P12, ZPR1, B3GNT4, EPC1, DUSP28, SGO2, RPL32P3, ERCC4, TBCCD1, SLC19A4P, TERB1, SCAI, ZNF788P, CCDC148, RBM39, ORC6, NEMF

Transcription factor: ZNF483 (zinc finger protein 483)
